Organism: Mus musculus
Source: MSigDB 2026.2.Mm, Mammalian Phenotype Ontology

Members (14):
Cacna1d, Kcnj10, Clrn1, Igf1, Atp2b2, Adgrg6, Otof, Ntrk3, Gabrb3, Sod1, Sptbn5, Pax2, Lama2, Hoxa1

Gene list: MP_ABNORMAL_COCHLEAR_NERVE_MORPHOLOGY
any structural anomaly in the part of the vestibulocochlear nerve [CN VIII] peripheral to the cochlear root; composed of the central nerve processes of the bipolar neurons of the spiral ganglion, which have their peripheral processes on the four rows of neuroepithelial cells (hair cells) of the spiral organ
Exact source: MP:0004716
